# Necroptosis

Organism: Danio rerio
Source: FishEnrichr library KEGG 2019
Set type: genes taking part in a curated pathway

Genes (174):
aifm1, baxa, bcl2a, bcl2b, bida, birc2, camk2a, camk2b, camk2b1, camk2d1, camk2d2, camk2g1, camk2g2, capn1, capn1a, capn1b, capn2a, capn2b, capn2l, casp10, casp8, caspa, cflara, chmp1a, chmp1b,
chmp2a, chmp2ba, chmp2bb, chmp3, chmp4ba, chmp4bb, chmp4c, chmp5a, chmp5b, chmp6a, chmp6b, chmp7, crfb2, cybb, cyld, cyldl, dnm1l, eif2ak2, fadd, faf1, fas, faslg, fth1a, fthl27, glud1a,
glud1b, glula, glulb, glulc, h2af1al, h2ax, h2ax1, h2ax2, h2az2a, h2az2b, hdr, hist1h2a1, hist1h2a10, hist1h2a11, hist1h2a2, hist1h2a3, hist1h2a4, hist1h2a5, hist1h2a7, hist1h2a8, hist1h2a9, hmgb1a, hmgb1b, hsp90aa1.1, hsp90aa1.2,
hsp90ab1, ifng1, ifngr1l, ifnphi1, ifnphi3, il10rb, il1b, irf9, jak1, jak2a, jak2b, macroh2a1, macroh2a2, mapk10, mapk8a, mapk8b, mapk9, parp1, parp2, parp3, parp4, pgam5, pkz, pla2g4aa, pla2g4ab,
pla2g4f.1, pla2g4f.2, ppiab, ppid, pycard, pygb, pygl, pygma, rbck1, ripk1l, ripk3, sharpin, shrprbck1r, si:ch1073-159d7.10, si:ch1073-159d7.11, si:ch211-113a14.11, si:ch211-113a14.19, si:ch211-113a14.26, si:ch211-113a14.7, si:ch211-189a15.5, si:ch211-196h16.5, si:ch211-202f3.3, si:ch73-368j24.13, si:ch73-368j24.14, si:ch73-55i23.1,
si:dkey-108k21.15, si:dkey-108k21.19, si:dkey-181m9.8, si:dkey-23a13.20, si:dkey-23a13.6, si:dkey-251i10.1, si:dkey-261m9.11, si:dkey-261m9.18, si:dkey-261m9.7, si:dkey-32e23.4, si:dkeyp-50d11.2, slc25a4, slc25a5, slc25a6, smpd1, spata2, spata2l, sqstm1, stat1a, stat1b, stat3, stat4, stat5a, stat5b, stat6,
ticam1, tlr3, tlr4al, tlr4ba, tlr4bb, tnfa, tnfaip3, tnfrsf1a, tnfsf10, tradd, traf2a, traf2b, traf5, trpm7, tyk2, usp21, vdac1, vdac2, vdac3, vps4a, vps4b, xiap, zgc:153993, zgc:56235
